microRNA set: cytidine kinase activity (GO:0043771)
Species: Mus musculus
Database: miEAA, GO Annotations indirect mature

microRNAs (3):
- mmu-miR-297a-5p
- mmu-miR-3065-5p
- mmu-miR-338-5p
